Disease: Channelopathies
Species: Rattus norvegicus
Database: Rat Genome Database disease ontology annotations
Description: A variety of neuromuscular conditions resulting from MUTATIONS in ION CHANNELS manifesting as episodes of EPILEPSY; HEADACHE DISORDERS; and DYSKINESIAS.
Identifier: DOID:9003516
Synonyms: Channelopathy
Parent terms: is a Pathologic Processes
Child terms with annotated genes: autosomal recessive congenital indifference to pain (1)
Evidence codes: ISO sequence orthology

Genes annotated directly (1):
- Ank2 (ankyrin 2): ISO from ClinVar

Further genes annotated to more specific terms (1):
- Scn9a (sodium voltage-gated channel alpha subunit 9)
